Set: PMC4149353-pone.0102909.s006.xlsx-Cortex DLB UP-Unnamed 1
Species: Homo sapiens
Database: Enrichr library Rummagene signatures
Study: PMC4149353
Set type: gene sets mined from supplementary tables of open-access papers
Resource: https://rummagene.com/

Labelled up (139):
- ACACA (acetyl-CoA carboxylase alpha)
- ACSL1 (acyl-CoA synthetase long chain family member 1)
- ACVR2B (activin A receptor type 2B)
- ADIPOR2 (adiponectin receptor 2)
- ADORA2A (adenosine A2a receptor)
- ANGPT2 (angiopoietin 2)
- APOC1 (apolipoprotein C1)
- AR (androgen receptor)
- ARHGAP5 (Rho GTPase activating protein 5)
- ATM (ATM serine/threonine kinase)
- BARD1 (BRCA1 associated RING domain 1)
- BCL2L11 (BCL2 like 11)
- BIN1 (bridging integrator 1)
- BRCA1 (BRCA1 DNA repair associated)
- CAPN2 (calpain 2)
- CCL2 (C-C motif chemokine ligand 2)
- CCNA2 (cyclin A2)
- CDK6 (cyclin dependent kinase 6)
- CGA (glycoprotein hormones, alpha polypeptide)
- CHUK (component of inhibitor of nuclear factor kappa B kinase complex)
- CRTC2 (CREB regulated transcription coactivator 2)
- CYP51A1 (cytochrome P450 family 51 subfamily A member 1)
- CYTH1 (cytohesin 1)
- DDIT3 (DNA damage inducible transcript 3)
- DFFA (DNA fragmentation factor subunit alpha)
- DLAT (dihydrolipoamide S-acetyltransferase)
- DNAJB1 (DnaJ heat shock protein family (Hsp40) member B1)
- DNAJB6 (DnaJ heat shock protein family (Hsp40) member B6)
- DNM2 (dynamin 2)
- DOCK1 (dedicator of cytokinesis 1)
- EGF (epidermal growth factor)
- ELF2 (E74 like ETS transcription factor 2)
- ERBB3 (erb-b2 receptor tyrosine kinase 3)
- ETV4 (ETS variant transcription factor 4)
- FANCL (FA complementation group L)
- FASN (fatty acid synthase)
- FDFT1 (farnesyl-diphosphate farnesyltransferase 1)
- FGF1 (fibroblast growth factor 1)
- FGFR2 (fibroblast growth factor receptor 2)
- FNTA (farnesyltransferase, CAAX box, subunit alpha)
- GAB1 (GRB2 associated binding protein 1)
- GAB2 (GRB2 associated binding protein 2)
- GAB4 (GRB2 associated binding protein family member 4)
- GCLM (glutamate-cysteine ligase modifier subunit)
- GRIN2C (glutamate ionotropic receptor NMDA type subunit 2C)
- HIP1 (huntingtin interacting protein 1)
- HIP1R (huntingtin interacting protein 1 related)
- HLA-DRB1 (major histocompatibility complex, class II, DR beta 1)
- HLA-DRB3 (major histocompatibility complex, class II, DR beta 3)
- HLA-DRB4 (major histocompatibility complex, class II, DR beta 4)
- HLA-DRB5 (major histocompatibility complex, class II, DR beta 5)
- HMBS (hydroxymethylbilane synthase)
- HSPA1A (heat shock protein family A (Hsp70) member 1A)
- HSPA1B (heat shock protein family A (Hsp70) member 1B)
- HSPA1L (heat shock protein family A (Hsp70) member 1 like)
- HSPA2 (heat shock protein family A (Hsp70) member 2)
- HSPA4 (heat shock protein family A (Hsp70) member 4)
- ICOSLG (inducible T cell costimulator ligand)
- INSR (insulin receptor)
- IRAK2 (interleukin 1 receptor associated kinase 2)
- ITGA2 (integrin subunit alpha 2)
- KEAP1 (kelch like ECH associated protein 1)
- LAMB3 (laminin subunit beta 3)
- LDLR (low density lipoprotein receptor)
- LIPE (lipase E, hormone sensitive type)
- LPL (lipoprotein lipase)
- MAG (myelin associated glycoprotein)
- MAP3K11 (mitogen-activated protein kinase kinase kinase 11)
- MAP4K4 (mitogen-activated protein kinase kinase kinase kinase 4)
- MAP4K5 (mitogen-activated protein kinase kinase kinase kinase 5)
- MBP (myelin basic protein)
- MCF2L (MCF.2 cell line derived transforming sequence like)
- MOG (myelin oligodendrocyte glycoprotein)
- MST1 (macrophage stimulating 1)
- MST1L (macrophage stimulating 1 like (pseudogene))
- MTOR (mechanistic target of rapamycin kinase)
- MYO1E (myosin IE)
- MYO5B (myosin VB)
- NFATC2 (nuclear factor of activated T cells 2)
- NFATC3 (nuclear factor of activated T cells 3)
- NFKB1 (nuclear factor kappa B subunit 1)
- NFKBIB (NFKB inhibitor beta)
- NFYA (nuclear transcription factor Y subunit alpha)
- NFYB (nuclear transcription factor Y subunit beta)
- NGFR (nerve growth factor receptor)
- NQO1 (NAD(P)H quinone dehydrogenase 1)
- NR1H4 (nuclear receptor subfamily 1 group H member 4)
- OLIG1 (oligodendrocyte transcription factor 1)
- PDGFA (platelet derived growth factor subunit A)
- PICALM (phosphatidylinositol binding clathrin assembly protein)
- PLA2G10 (phospholipase A2 group X)
- PLA2G4C (phospholipase A2 group IVC)
- PLA2G6 (phospholipase A2 group VI)
- PLCG1 (phospholipase C gamma 1)
- PLD1 (phospholipase D1)
- PLIN3 (perilipin 3)
- POLA1 (DNA polymerase alpha 1, catalytic subunit)
- PPARA (peroxisome proliferator activated receptor alpha)
- PPP1CC (protein phosphatase 1 catalytic subunit gamma)
- PPP2CB (protein phosphatase 2 catalytic subunit beta)
- PPP2R3A (protein phosphatase 2 regulatory subunit B''alpha)
- PPP2R5A (protein phosphatase 2 regulatory subunit B'alpha)
- PREX1 (phosphatidylinositol-3,4,5-trisphosphate dependent Rac exchange factor 1)
- PRKCQ (protein kinase C theta)
- PRKD1 (protein kinase D1)
- PSAT1 (phosphoserine aminotransferase 1)
- PSEN1 (presenilin 1)
- PSMD4 (proteasome 26S subunit ubiquitin receptor, non-ATPase 4)
- PTGES3 (prostaglandin E synthase 3)
- PTPN11 (protein tyrosine phosphatase non-receptor type 11)
- RAB9A (RAB9A, member RAS oncogene family)
- RABEP1 (rabaptin, RAB GTPase binding effector protein 1)
- RALGDS (ral guanine nucleotide dissociation stimulator)
- RAP1A (RAP1A, member of RAS oncogene family)
- RAPGEF3 (Rap guanine nucleotide exchange factor 3)
- RAPGEF5 (Rap guanine nucleotide exchange factor 5)
- RASGRP3 (RAS guanyl releasing protein 3)
- RBL1 (RB transcriptional corepressor like 1)
- RELA (RELA proto-oncogene, NF-kB subunit)
- RET (ret proto-oncogene)
- RIPK1 (receptor interacting serine/threonine kinase 1)
- SAR1B (secretion associated Ras related GTPase 1B)
- SCD (stearoyl-CoA desaturase)
- SIRT1 (sirtuin 1)
- SLC7A1 (solute carrier family 7 member 1)
- SLCO1A2 (solute carrier organic anion transporter family member 1A2)
- SOS2 (SOS Ras/Rho guanine nucleotide exchange factor 2)
- SREBF1 (sterol regulatory element binding transcription factor 1)
- SSB (small RNA binding exonuclease protection factor La)
- STIP1 (stress induced phosphoprotein 1)
- TFAM (transcription factor A, mitochondrial)
- TGFA (transforming growth factor alpha)
- TIAM1 (TIAM Rac1 associated GEF 1)
- TNFAIP6 (TNF alpha induced protein 6)
- TYK2 (tyrosine kinase 2)
- UGT8 (UDP glycosyltransferase 8)
- VEGFA (vascular endothelial growth factor A)
- XPO1 (exportin 1)
- YKT6 (YKT6 vesicular SNARE protein)
